WT1 25993318 CHIPSEQ PODOCYTE HUMAN
Homo sapiens, ChEA3, literature ChIP-seq library

Content: genes bound by the factor in one published ChIP-seq study

Putative targets (3083):
AACS ABCA4 ABCB9 ABCC1 ABCC3 ABCD2 ABCD3 ABCF2 ABCG1 ABI1 ABL1 ABLIM1 ABLIM3 ABR ABRACL ABTB2 ABTB3 ACACA ACAD11 ACADL ACKR3 ACKR4 ACKR5 ACO1 ACOT11
ACOT2 ACOT7 ACOXL ACP6 ACSF2 ACTN1 ACTN4 ACTR3 ACTRT2 ACVR1B ACVR1C ACVR2A ACVR2B ADAM12 ADAM23 ADAM5 ADAMTS1 ADAMTS14 ADAMTS15 ADAMTS18 ADAMTS2 ADAMTS4 ADAMTS8 ADAMTS9 ADAMTSL3
ADARB1 ADARB2 ADCY1 ADCY10 ADCY2 ADCY5 ADCYAP1R1 ADD2 ADD3 ADGRD1 ADGRF1 ADGRF5 ADGRL1 ADGRL2 ADGRL3 ADIPOR1 ADK ADORA1 ADPRH ADRA2C ADTRP AEBP1 AEBP2 AFAP1 AFAP1L2
AFDN AFF1 AFF3 AFTPH AGAP1 AGBL4 AGL AGMAT AGPAT2 AGPAT4 AGPS AGR3 AHCYL2 AHDC1 AHI1 AIF1L AIG1 AIPL1 AJAP1 AJUBA AK3 AK5 AKAP11 AKAP13 AKAP6
AKAP9 AKR1D1 AKT3 ALAD ALCAM ALDH16A1 ALDH1A3 ALDH7A1 ALDOA ALK ALOX12B ALX4 AMBRA1 AMER3 AMIGO2 AMMECR1 AMPH AMZ1 AMZ2 ANAPC16 ANGPT2 ANGPT4 ANGPTL1 ANK3 ANKFN1
ANKMY2 ANKRD10 ANKRD16 ANKRD33 ANKRD33B ANKRD35 ANKRD44 ANKRD55 ANKRD6 ANKRD66 ANKS1A ANKS1B ANO2 ANO6 ANTXR1 ANTXR2 ANXA10 ANXA11 ANXA4 AP2A1 AP2S1 AP3B1 AP4S1 AP5M1 AP5Z1
APBA1 APBA2 APBB2 APCDD1 APLF APLP1 APOB APP ARAP1 ARF3 ARF6 ARFGEF1 ARFGEF2 ARGLU1 ARHGAP1 ARHGAP10 ARHGAP15 ARHGAP23 ARHGAP27 ARHGAP28 ARHGAP29 ARHGEF10 ARHGEF10L ARHGEF12 ARHGEF16
ARHGEF17 ARHGEF18 ARHGEF2 ARHGEF26 ARHGEF28 ARHGEF37 ARHGEF40 ARID1B ARID3B ARID4A ARID5B ARK2C ARL14EP ARL15 ARL3 ARL4C ARL5B ARL6 ARMC12 ARMC2 ARMC3 ARMCX1 ARMCX3 ARMCX6 ARNT2
ARPC2 ARPC5 ARPP21 ARRB1 ARRB2 ARRDC4 ARSI ASAH2 ASAP2 ASB14 ASB6 ASCC1 ASCC3 ASCL1 ASIC2 ASIC4 ASTN1 ASTN2 ATF2 ATG4C ATOH1 ATOH8 ATP10D ATP11A ATP1A1
ATP1B1 ATP2B2 ATP2B4 ATP2C1 ATP5MC1 ATP6AP1L ATP6V0A4 ATP6V1B2 ATP6V1C1 ATP6V1G1 ATP8A1 ATP8B1 ATPSCKMT ATRNL1 ATXN1 ATXN10 ATXN7L2 AUH AXIN2 AXL AZI2 B3GALT1 B3GAT3 B4GALNT3 B4GALNT4
B4GALT1 B4GALT5 BABAM2 BACH1 BACH2 BAHCC1 BAIAP2 BARX2 BAZ1A BAZ2B BBC3 BBIP1 BBOX1 BBS5 BBX BCAM BCAR3 BCAS1 BCAS3 BCAT1 BCKDHB BCL10 BCL11B BCL2 BCL2L1
BCL2L2 BCL3 BCL9L BCOR BCORL1 BCR BDH1 BDNF BEND5 BICC1 BICD1 BICDL1 BICRA BICRAL BIRC6 BLM BMF BMP4 BMP6 BMP7 BMPER BMPR1B BMPR2 BNC2 BNIP1
BNIP3 BNIP3L BOC BOD1 BOP1 BPGM BPI BRD2 BRD3 BRDT BRI3 BRINP2 BRPF3 BRWD1 BTBD16 BTBD17 BTBD9 BTG2 BTRC BUB3 C1D C1QL1 C1QL4 C1QTNF12 C1QTNF6
C1QTNF9 C1RL C6 CABLES1 CABP1 CACNA1A CACNA1B CACNA1C CACNA1G CACNA1H CACNA1I CACNA2D2 CACNA2D3 CACNB3 CACNB4 CACNG2 CACNG3 CACNG4 CADM1 CADM4 CADPS2 CALCOCO1 CALD1 CALM2 CAMK1D
CAMK2B CAMK2N1 CAMTA1 CAP2 CAPN13 CAPZB CARD10 CARD11 CARM1 CARMIL1 CASS4 CASTOR2 CASZ1 CATSPER4 CAVIN1 CBFA2T3 CBX2 CBX4 CBX5 CBX6 CBX8 CBY2 CCBE1 CCDC106 CCDC121
CCDC122 CCDC124 CCDC149 CCDC159 CCDC162P CCDC167 CCDC171 CCDC25 CCDC33 CCDC42 CCDC50 CCDC51 CCDC57 CCDC6 CCDC62 CCDC63 CCDC69 CCDC8 CCDC81 CCDC82 CCDC88C CCDC92 CCDC93 CCKAR CCL25
CCL28 CCN6 CCND2 CCND3 CCNF CCNJL CCNL1 CCNO CCSER2 CCT7 CD151 CD2 CD24 CD247 CD248 CD302 CD5 CD55 CD82 CD83 CD99L2 CDC14A CDC42BPA CDC42BPB CDC42EP1
CDC45 CDC5L CDC6 CDC7 CDC73 CDCA7 CDH10 CDH12 CDH17 CDH22 CDH26 CDH3 CDH4 CDH6 CDIP1 CDK13 CDK15 CDK17 CDK5RAP2 CDKAL1 CDKN2AIP CDKN2B CDNF CDO1 CDON
CDR2 CDSN CDX1 CEBPG CELA1 CELF2 CELSR1 CELSR2 CENATAC CENPU CENPV CENPW CEP41 CEP57L1 CEP72 CEP76 CEP78 CERK CERS5 CERS6 CERT1 CFAP57 CFAP65 CFI CGNL1
CHCHD3 CHD4 CHD9 CHGA CHIC2 CHN2 CHP1 CHRDL2 CHRM3 CHRNA7 CHRNE CHST1 CHST11 CHST15 CHST9 CIAPIN1 CIBAR2 CIITA CISH CIT CITED2 CKB CKS1B CLCN2 CLDN14
CLEC16A CLEC2L CLIC4 CLIC5 CLIP1 CLMN CLMP CLN6 CLNK CLRN3 CLSTN2 CLTA CLVS1 CLXN CMKLR1 CMPK2 CMTM7 CMTM8 CNEP1R1 CNIH2 CNKSR3 CNNM2 CNOT6L CNOT8 CNTN1
CNTN3 CNTN5 CNTNAP1 COA4 COA5 COA7 COBLL1 COL13A1 COL14A1 COL15A1 COL18A1 COL23A1 COL26A1 COL4A1 COL4A2 COL6A3 COL6A4P1 COLEC10 COLEC11 COMMD3 COMTD1 COP1 COPS8 COPZ1 CORO1B
CORO2B CORO7 COTL1 COX10 CPAP CPD CPEB2 CPEB3 CPED1 CPLX2 CPN2 CPNE7 CPSF4L CPVL CPXM2 CRABP2 CRACR2B CRADD CRB2 CRCT1 CREB3L2 CREB5 CREG1 CRHR1 CRHR2
CRIM1 CRIP2 CRK CRLF3 CRTC1 CRTC3 CRYBG1 CRYGN CRYL1 CS CSGALNACT1 CSMD1 CSNK1A1 CSNK1G3 CSRNP1 CSRP1 CTBP2 CTDSP2 CTDSPL CTDSPL2 CTIF CTNNA1 CTNNA3 CTNNAL1 CTNNB1
CTNNBL1 CTNND2 CTSC CTTNBP2 CTXN3 CUBN CUL2 CUL4B CUX1 CXCL12 CXCR4 CXCR5 CXXC4 CXXC5 CYB561D1 CYB5A CYB5R3 CYFIP2 CYGB CYP11A1 CYP1A1 CYP1B1 CYP24A1 CYP2S1 CYP46A1
CYRIA CYRIB CYTH3 DAAM1 DAAM2 DAB1 DACH1 DACT2 DAD1 DAG1 DAGLA DAPK1 DAPK2 DAPL1 DBNDD2 DBP DCAF11 DCBLD2 DCHS1 DCLK2 DCTD DCTN4 DCTN6 DCUN1D4 DCX
DDC DDO DDR1 DDX1 DDX10 DDX11 DDX6 DECR2 DENND1A DENND1B DENND2A DENND4B DENND4C DEPDC1B DEPDC5 DERL3 DES DESI2 DEUP1 DFFA DFFB DHRS2 DHRS4 DHTKD1 DHX34
DHX35 DIP2B DIP2C DIRAS2 DISC1 DISP1 DISP3 DKC1 DLEU2 DLEU7 DLG4 DLG5 DLGAP1 DLGAP2 DLK1 DLL1 DMD DMWD DMXL2 DNAH2 DNAH5 DNAH8 DNAJB4 DNAJB5 DNAJC14
DNAJC22 DNAJC5B DNAJC7 DNER DNM3 DNMT3A DOC2B DOCK2 DOCK5 DOCK8 DOCK9 DOLPP1 DOT1L DPF3 DPH6 DPP6 DPPA4 DPY19L3 DPYD DPYSL2 DPYSL5 DR1 DRC11 DRD3 DSCAM
DSCAML1 DSCC1 DSP DST DTNB DTNBP1 DTX4 DUSP15 DUSP2 DUSP22 DUSP26 DUSP4 DUSP5 DUSP6 DYM DYNC1I1 DYNLRB2 DYRK1A DYRK1B DYRK2 DYSF E2F3 E2F6 EBF1 EBF2
ECE1 ECSIT EDA EDAR EDARADD EDC3 EDEM1 EDN1 EDN3 EDNRA EDNRB EEF1E1 EEF2K EFL1 EFNA3 EFNA5 EFNB1 EFNB2 EFR3B EFS EGFLAM EGLN1 EGR1 EGR2 EGR3
EHD2 EIF1 EIF2B2 EIF3H EIF3M EIF4E EIF4ENIF1 EIF4G3 EIF5 EIPR1 ELAC2 ELAVL2 ELF5 ELFN2 ELL2 ELMO1 ELMO2 ELN ELOB ELOVL5 ELOVL6 ELP5 EMILIN1 EMILIN2 EML1
EMP1 ENC1 ENO1 ENOX1 ENPEP ENPP6 ENSA ENTPD3 ENTREP1 ENTREP2 ENTREP3 EP300 EPB41L1 EPB41L3 EPB41L4A EPB41L5 EPHA2 EPHA4 EPHA5 EPHA7 EPHA8 EPHB1 EPHB2 EPHB3 EPHX1
EPN2 EPN3 ERBB2 ERBB4 ERC1 ERLEC1 ERN1 ERP27 ESPN ESR1 ETAA1 ETF1 ETNK1 ETS1 ETS2 ETV1 ETV3 ETV4 ETV6 EVA1A EVA1C EVC2 EVL EXD1 EXOC2
EXOC3L4 EXOC6 EXOG EXT1 EXTL1 EXTL3 EYA1 EYA2 EZH1 F11R FAABTP FABP5 FADS2 FADS3 FAHD1 FAIM2 FAM110B FAM117A FAM120A FAM124A FAM124B FAM131A FAM133B FAM13A FAM13B
FAM168B FAM171A2 FAM193A FAM20A FAM219A FAM220A FAM222A FAM3C FAM53A FAM53B FAM76A FAM78B FAM81A FAM89A FANCC FARP1 FARS2 FASN FAT3 FAT4 FBXL16 FBXL17 FBXL19 FBXL4 FBXL7
FBXO11 FBXO16 FBXO2 FBXO21 FBXO25 FBXO27 FBXO28 FBXO34 FBXO36 FBXO8 FBXW7 FDFT1 FDPS FER FERD3L FERMT2 FETUB FEZ2 FGD2 FGF1 FGF16 FGF20 FGF9 FGFBP1 FGFR1
FGFR2 FGFR4 FGGY FHAD1 FHIP2A FHOD3 FIGLA FIGN FJX1 FKBP14 FKBP5 FLNB FLNC FLRT1 FLRT2 FLT1 FLVCR2 FMNL1 FMNL2 FMNL3 FMO6P FMOD FN3K FNBP1 FNBP1L
FNDC5 FNIP2 FNTB FOS FOSL2 FOXB1 FOXB2 FOXD1 FOXF2 FOXJ2 FOXK1 FOXL1 FOXN2 FOXN3 FOXO1 FOXO3 FOXO6 FOXP1 FOXS1 FRAS1 FREM1 FREM2 FRMD4A FRMD4B FRYL
FSTL4 FTO FUT8 FXR1 FXYD5 FXYD6 FYN FYTTD1 FZD10 GAB1 GAB2 GABARAPL1 GABBR2 GABPB2 GABRA4 GABRG2 GABRG3 GADL1 GALC GALK2 GALNT10 GALNT11 GALNT17 GALNT18 GALNT2
GALNT5 GALNT6 GALNTL6 GAREM1 GAS1 GAS2 GAS7 GATA6 GATB GATD1 GCG GCM2 GCNT2 GDA GDF10 GDNF GEMIN8 GET4 GFI1B GFOD1 GFRA1 GINS1 GIPR GIT1 GJA1
GJA5 GJB2 GJB5 GLDC GLI1 GLI2 GLI3 GLIPR2 GLIS1 GLRX3 GMDS GMPPA GMPR GNA12 GNAI1 GNAI2 GNAQ GNAS GNG12 GNG2 GNG7 GOLIM4 GOLM1 GOT1 GPALPP1
GPAT3 GPATCH2 GPC5 GPC6 GPD1 GPD2 GPHN GPR146 GPR26 GPR33 GPR61 GPR84 GPRC5A GPRC5C GPSM3 GRAMD1B GRAMD2A GRAMD2B GRAMD4 GRB7 GREB1 GRHL1 GRHL2 GRIA3 GRID2
GRID2IP GRIK3 GRIK4 GRIK5 GRIN2A GRIN2B GRK3 GRM4 GSAP GSDMD GSE1 GSG1 GSK3B GSN GSR GSTM1 GSTO1 GTF2IRD1 GTF3A GUCY2GP GULP1 GXYLT2 GZF1 H1-4 H2AZ1
H2BC27P H2BC6 HAAO HACD1 HCFC2 HDAC2 HDAC4 HDAC5 HDAC7 HDAC8 HEATR5A HELZ HES1 HES7 HEXA HEXIM1 HEY1 HEY2 HEYL HHAT HHIP HIBADH HIC1 HIF1AN HIP1
HIPK2 HIVEP1 HIVEP2 HIVEP3 HM13 HMCN1 HMGA2 HMGN2 HMOX1 HNRNPA3 HNRNPC HNRNPH1 HNRNPL HOMER1 HOPX HOXA2 HOXA3 HOXA9 HOXB1 HOXB5 HOXB8 HOXB9 HOXC11 HOXC4 HOXC8
HOXC9 HOXD11 HOXD3 HPCAL1 HPSE2 HRH2 HRH4 HS3ST1 HS3ST3B1 HS3ST6 HS6ST1 HS6ST3 HSD11B2 HSD17B3 HSP90AB1 HSPA12A HSPA12B HSPA13 HSPB7 HUNK HUS1 ICA1 ICE2 ICOS ID1
IDH1 IDH2 IER3 IER5 IFFO2 IFITM1 IFRD1 IFT122 IFT140 IFT57 IGDCC3 IGF1 IGF1R IGF2BP1 IGF2BP2 IGF2BP3 IGFBP5 IGFBP7 IGSF11 IGSF21 IGSF3 IKZF2 IL17RD IL1RAP IL1RN
IL33 IL36R ILDR2 INAFM1 INF2 INHBB INIP INO80B INPP1 INPP4A INPP5D INPP5F INPPL1 INSIG2 INSR INSYN2B IPO5 IQGAP1 IQSEC3 IQUB IRAG2 IRAK2 IRF2BP2 IRF2BPL IRS1
IRX1 IRX3 IRX5 ISL1 ISYNA1 ITGA11 ITGA3 ITGA5 ITGA8 ITGA9 ITGAV ITGB1 ITGB5 ITGB8 ITIH5 ITM2B ITPK1 ITPR1 ITPR2 ITPRID1 ITPRID2 ITPRIP ITSN1 IYD JAG1
JAK1 JARID2 JDP2 JMY JPH3 JUN JUND JUP KALRN KANK1 KANSL1L KASH5 KAT2B KAT6B KAT7 KATNAL1 KAZALD1 KAZN KCNB2 KCNH1 KCNH2 KCNH3 KCNIP1 KCNIP3 KCNJ16
KCNJ2 KCNJ6 KCNJ8 KCNK12 KCNK5 KCNK9 KCNMA1 KCNN2 KCNN3 KCNQ3 KCTD1 KCTD12 KDM1A KDM3A KDM4A KDM4B KDM6A KHDRBS3 KIAA1217 KIF13A KIF21B KIF23 KIF26B KIF5C KIF6
KIFAP3 KIRREL3 KIZ KLC3 KLC4 KLF10 KLF12 KLF13 KLF3 KLF4 KLF6 KLF7 KLHDC10 KLHDC7A KLHL22 KLHL29 KLHL3 KLHL31 KMT2C KMT2D KPNA1 KPTN KREMEN1 KREMEN2 KRT15
KRT2 KRT79 KRT9 KRTAP11-1 KSR1 KSR2 LACC1 LACTB LAMA4 LAMA5 LAMB1 LAMC1 LAMC2 LAMP2 LAPTM5 LARGE1 LARGE2 LARP1 LARP4B LARP6 LATS2 LBX1 LCA5 LCLAT1 LCMT1
LCOR LDAF1 LDB1 LDB3 LDHA LDHB LDLR LDLRAD3 LEKR1 LEMD2 LEPROT LFNG LGALS1 LGALSL LGR5 LGR6 LHFPL2 LHFPL6 LHPP LHX3 LHX5 LIF LIMA1 LIN54 LINGO1
LINGO2 LIPC LIPG LLGL1 LLGL2 LMAN1 LMAN2L LMBRD2 LMCD1 LMNA LMO1 LMO4 LMTK2 LMX1A LMX1B LNX1 LNX2 LONP2 LONRF1 LONRF2 LOXL1 LOXL3 LPCAT4 LPIN2 LPP
LRATD2 LRBA LRCH1 LRCH4 LRFN2 LRIF1 LRIG1 LRIG3 LRP1 LRP5 LRP6 LRP8 LRPAP1 LRPPRC LRR1 LRRC1 LRRC18 LRRC20 LRRC36 LRRC42 LRRC69 LRRC75A LRRC75B LRRFIP1 LRRFIP2
LRRK1 LRRN2 LSAMP LSM14A LSM4 LSP1 LTA4H LTBP1 LTBP2 LTBP4 LTK LUC7L2 LUZP1 LY75 LY86 LY96 LYN LYPD6 LYPD6B LYRM9 LYSMD2 LYST LYZL1 LZTS2 MACF1
MACO1 MACROD1 MACROH2A1 MACROH2A2 MAF MAFA MAFB MAGEB3 MAGI1 MAGI2 MALAT1 MAML1 MAML3 MAN1C1 MAN2A1 MAN2A2 MANSC4 MAP1A MAP1B MAP2K4 MAP2K5 MAP2K6 MAP2K7 MAP3K1 MAP3K12
MAP3K19 MAP3K5 MAP3K7 MAP4K4 MAP6 MAP7 MAP7D1 MAPK1 MAPK10 MAPK12 MAPK3 MAPK4 MAPK8IP1 MAPKAP1 MAPKAPK2 MAPT MARK2 MAST1 MAST4 MAT2B MATN1 MAZ MB MBD5 MBNL1
MBNL2 MBOAT7 MC3R MCAM MCC MCEE MCPH1 MCTP2 MCU MED12L MED13L MED21 MED24 MED27 MED9 MEGF10 MEGF11 MEGF8 MEGF9 MEIS1 MEIS2 MEMO1 MEOX1 MERTK METAP1
METRNL METTL27 METTL4 METTL6 MEX3A MEX3B MFSD2A MFSD6 MGAM MGARP MGAT1 MGAT5 MGAT5B MGLL MGMT MGST2 MIB1 MIB2 MICAL2 MICAL3 MICALL2 MID1IP1 MIDEAS MIDN MIER1
MINDY4 MINK1 MIR129-1 MIR148A MIR23A MIR30D MIR365B MIR670 MIR99B MIX23 MKI67 MKLN1 MLANA MLF2 MLLT10 MLLT3 MLLT6 MLYCD MMD MMP2 MMP9 MMRN2 MMS19 MNS1 MNT
MOB1A MOB2 MOB3B MOB3C MOCS2 MOS MOV10 MOXD1 MPDU1 MPDZ MPHOSPH10 MPHOSPH8 MPP3 MPPE1 MPPED2 MPRIP MPST MRC2 MRGPRE MRGPRF MRM1 MROH1 MROH5 MRPL21 MRPL23
MRPL33 MRPS16 MRPS22 MRPS27 MRPS33 MRPS6 MRTFA MRTFB MSI1 MSI2 MSN MSR1 MSRA MTCH1 MTCL1 MTHFD1 MTHFD1L MTMR3 MTRF1L MTSS1 MTUS2 MUC5B MUSK MXI1 MYCN
MYH14 MYH7B MYH9 MYL10 MYL12A MYL12B MYL3 MYL7 MYLIP MYLK MYLK3 MYO10 MYO16 MYO18A MYO1A MYO1D MYO1E MYO3B MYO5B MYO5C MYO6 MYO7B MYO9A MYOF MYOM1
MYZAP MZT1 N4BP1 N4BP2 NAB1 NAB2 NACC1 NACC2 NANOS1 NAP1L1 NARS2 NAV2 NCALD NCAM1 NCAM2 NCF2 NCK2 NCKAP1 NCKAP5 NCMAP NCOA2 NCOA3 NCOA7 NCOR2 NCS1
NDE1 NDFIP1 NDRG1 NDUFA5 NDUFB4 NEAT1 NEBL NECAB1 NECAB2 NECAB3 NECTIN1 NECTIN2 NECTIN3 NEDD1 NEDD4 NEDD4L NEDD9 NEFL NEIL2 NEK10 NEK4 NEMP1 NEMP2 NES NEU3
NEURL1B NF2 NFAM1 NFAT5 NFATC1 NFATC3 NFATC4 NFE2L1 NFIA NFIB NFIC NFKB1 NGDN NGEF NHERF1 NHERF2 NHERF4 NHLRC2 NHS NHSL2 NIBAN1 NINJ2 NIPAL2 NIPSNAP1 NKAIN1
NKAIN3 NKD1 NKX2-3 NKX3-2 NKX6-1 NLGN1 NLRC5 NLRP3 NME4 NMNAT2 NMNAT3 NMRK1 NOCT NOG NOSTRIN NOTCH1 NOTCH3 NPAS3 NPC2 NPEPL1 NPHP1 NPHS1 NPHS2 NPL NPLOC4
NPM3 NPR1 NPR3 NPTXR NPY NR1D1 NR1I2 NR2F2 NR2F6 NR3C1 NR6A1 NRARP NREP NRG2 NRG3 NRGN NRIP1 NRP2 NRSN1 NRXN2 NRXN3 NSD1 NSD3 NSF NSG2
NSMCE1 NTF3 NTM NTMT1 NTN1 NTRK2 NTSR1 NUAK2 NUCB2 NUDCD3 NUDT12 NUDT14 NUDT16 NUDT4 NUMA1 NUMB NUP210 NUPR1 NUS1 NXN NXPE2 NXPH3 NYNRIN OAF OCIAD2
ODC1 ODF1 OGA OLFM1 OLFM4 OLFML2A ONECUT1 OPTC OPTN OSBPL10 OSBPL2 OSBPL9 OSMR OSR1 OSR2 OSTN OTOL1 OTOS OTUD1 OTUD7A OTUD7B OVOL1 OXCT1 OXGR1 OXNAD1
OXTR P2RY6 P3H1 P3H2 P4HTM PABIR2 PABPC4L PABPN1 PACRG PACS2 PACSIN2 PADI3 PAFAH1B3 PAG1 PAH PAK5 PALD1 PALLD PALM2AKAP2 PALS2 PAM PAMR1 PAN2 PAPLN PAPPA
PAPSS1 PAQR4 PAQR8 PARD3 PARD3B PARD6B PARP16 PARP8 PARVA PARVB PARVG PATJ PAWR PAX2 PAX5 PAX7 PAX8 PBX1 PBX3 PCBD2 PCCA PCDH9 PCDHGA9 PCED1B PCGF2
PCK1 PCMTD1 PCNX1 PCNX2 PCP4 PCSK2 PCSK5 PCSK6 PCTP PDCD5 PDCD6IP PDE10A PDE11A PDE3A PDE4C PDE4D PDE4DIP PDE6A PDE8A PDGFC PDGFRB PDGFRL PDIA4 PDIA5 PDK1
PDK3 PDLIM2 PDSS2 PDYN PDZD2 PDZRN3 PDZRN4 PEBP4 PELI1 PELI2 PEPD PER1 PER2 PEX13 PEX5L PFKFB2 PFKFB3 PFKM PFN2 PGPEP1 PGPEP1L PHACTR1 PHACTR2 PHACTR3 PHB1
PHC2 PHF13 PHF21A PHGDH PHKA2 PHKB PHLDA3 PHLDB1 PI15 PIANP PIAS1 PIAS3 PIAS4 PID1 PIEZO1 PIGP PIGT PIGV PIK3C3 PIK3IP1 PIK3R1 PIK3R3 PIKFYVE PIM1 PIM3
PIN1 PINX1 PIP4P2 PIP5K1B PITPNC1 PITPNM2 PITPNM3 PITX1 PITX2 PJA2 PKDCC PKHD1 PKIA PKIG PKNOX1 PKNOX2 PKP4 PLA1A PLA2G2C PLAC8 PLAGL1 PLAT PLCB4 PLCE1 PLCH1
PLCL1 PLCXD2 PLD1 PLD3 PLEC PLEKHA2 PLEKHA5 PLEKHA7 PLEKHB1 PLEKHG6 PLEKHH2 PLEKHH3 PLEKHM3 PLEKHO2 PLEKHS1 PLGRKT PLK2 PLPP2 PLPP3 PLPP5 PLPP7 PLTP PLVAP PLXDC1 PLXDC2
PLXNA1 PLXNA2 PLXNA4 PLXNB1 PMEPA1 PNKD PNRC1 PNRC2 POC1B PODXL POFUT3 POGZ POLA2 POLR1A POLR2M POLR3GL POLR3K POMGNT1 POMP POR POU2F1 POU2F3 POU3F1 PP2D1 PPARGC1A
PPARGC1B PPFIA1 PPFIBP2 PPHLN1 PPIP5K2 PPM1B PPM1D PPM1E PPM1F PPM1H PPP1R12B PPP1R15B PPP1R16B PPP1R1A PPP1R1B PPP1R26 PPP1R3A PPP1R3D PPP1R9A PPP1R9B PPP2R2A PPP3CA PPP4R3A PRADC1 PRDM1
PRDM16 PRDM5 PRDX3 PREB PRICKLE1 PRICKLE2 PRIM2 PRIMA1 PRKAR2B PRKCA PRKCE PRKCQ PRKCZ PRKG2 PRKN PRKX PRLR PRND PRNP PROK2 PROX1 PRP4K PRPS2 PRPSAP1 PRR14L
PRR15 PRR5 PRR5L PRRX1 PRSS23 PRUNE2 PRXL2A PSAT1 PSD2 PSD3 PSD4 PSIP1 PSME3IP1 PSTK PTBP2 PTBP3 PTCH1 PTCHD3 PTEN PTER PTGER1 PTGER4 PTGFR PTGFRN PTGIR
PTGIS PTGR3 PTGS1 PTK2B PTMA PTOV1 PTP4A2 PTP4A3 PTPA PTPN1 PTPN11 PTPN12 PTPN13 PTPN14 PTPN21 PTPN3 PTPN7 PTPN9 PTPRB PTPRD PTPRF PTPRG PTPRJ PTPRM PTPRN2
PTPRO PTPRT PTPRU PUM1 PUM2 PUS10 PUS7L PWWP2A PWWP2B PXDN PXK PXYLP1 PYCARD PYGL PYGM PYROXD2 QDPR QPCT QPRT QRFP QRFPR QRICH1 QTMAN RAB10 RAB11FIP1
RAB18 RAB27B RAB28 RAB30 RAB38 RAB3A RAB3B RAB3GAP2 RAB3IL1 RAB44 RAB5B RAB6A RAB6B RABEPK RABGGTB RABIF RAC2 RACK1 RAD51C RAD54L2 RAI1 RAI2 RALB RALGAPA2 RALGPS2
RAMP1 RANBP17 RANBP9 RAP1GDS1 RAP2B RAPGEF1 RAPGEF2 RAPGEF3 RAPGEF5 RARA RARG RASA2 RASAL1 RASAL2 RASD1 RASD2 RASGEF1B RASGEF1C RASGRP1 RASL11B RASSF10 RASSF3 RAVER2 RBBP5 RBFOX1
RBFOX2 RBFOX3 RBM19 RBM28 RBM38 RBM39 RBM5 RBMS2 RBMS3 RBPJL RBPMS RBX1 RC3H2 RCBTB1 RCBTB2 RCE1 RCHY1 RCN1 RCSD1 RDH10 RECQL5 REEP3 REEP4 REG4 RELL1
RERE REV3L REXO2 RFC5 RFFL RFT1 RFX1 RFX3 RFX7 RFX8 RGMB RGS2 RGS3 RGS6 RGS7BP RGS8 RGS9 RHBDL1 RHBG RHEB RHOB RHOBTB3 RHOC RHOG RIF1
RIMKLA RIN2 RIN3 RIPK3 RIPOR1 RIPOR2 RIT2 RMDN2 RMI1 RMND5B RMST RNASE11 RNASE12 RNF11 RNF144B RNF150 RNF157 RNF182 RNF19A RNF19B RNF216 RNF220 RNF24 RNF41 ROBO1
ROBO2 ROBO3 ROCK2 ROPN1L ROR1 ROR2 RORA RORC RPAP3 RPH3AL RPIA RPL10 RPL24 RPL27 RPL27A RPLP1 RPN1 RPP25 RPRM RPS10 RPS12 RPS14 RPS20 RPS24 RPS26
RPS29 RPS6KA1 RPS6KA3 RPS6KA4 RPTOR RRAGC RRAS RRAS2 RRBP1 RREB1 RSPH14 RSPO1 RTEL1 RTL6 RTN4RL1 RTP1 RUNX1 RUNX2 RXFP2 RXFP3 RXRA RYBP S100A11 S100A16 S100PBP
S1PR2 SACK1F SAFB2 SALL1 SALL2 SALL4 SAMD1 SAMD12 SAMD4A SAMD5 SAMSN1 SARAF SARM1 SASH1 SAXO1 SBF2 SBNO2 SBSN SBSPON SCAMP1 SCAMP2 SCARA3 SCARA5 SCARB1 SCEL
SCFD2 SCG2 SCHIP1 SCN10A SCN4B SCN7A SCN8A SCNN1G SCP2 SCRN1 SCUBE1 SCUBE3 SCX SDC4 SDK1 SDK2 SEC14L1 SEC22A SECISBP2L SEH1L SELENBP1 SELENOK SELENOP SEMA3E SEMA3F
SEMA3G SEMA4B SEMA4C SEMA4D SEMA5A SEMA5B SEMA6A SEMA6D SENP5 SENP8 SERF2 SERGEF SERINC5 SERP2 SERPINA9 SERPING1 SERPINI2 SERTAD1 SERTAD4 SESN1 SESN3 SESTD1 SETBP1 SETD3 SETD7
SEZ6L SFR1 SFSWAP SFTPB SGIP1 SGMS1 SGMS2 SGPL1 SGSM2 SH2D3C SH2D4A SH3BGR SH3BP2 SH3BP5 SH3KBP1 SH3PXD2A SH3PXD2B SH3RF1 SH3RF3 SH3TC1 SHB SHC1 SHC3 SHF SHISA6
SHOC2 SHROOM3 SIAH3 SIGLEC5 SIK3 SINHCAF SIPA1L1 SIVA1 SIX2 SKAP2 SKOR1 SKOR2 SKP2 SLAIN1 SLAIN2 SLAMF8 SLAMF9 SLC10A2 SLC10A6 SLC10A7 SLC11A1 SLC12A2 SLC12A8 SLC13A2 SLC16A1
SLC16A3 SLC18A1 SLC22A15 SLC22A16 SLC22A17 SLC22A23 SLC23A2 SLC24A2 SLC25A19 SLC25A26 SLC25A30 SLC25A37 SLC25A39 SLC25A40 SLC25A48 SLC25A53 SLC26A10P SLC26A7 SLC27A4 SLC27A6 SLC29A3 SLC2A1 SLC2A10 SLC2A12 SLC30A1
SLC30A10 SLC30A5 SLC30A8 SLC31A2 SLC35C1 SLC35D4 SLC35F2 SLC35F4 SLC37A2 SLC37A4 SLC39A1 SLC39A11 SLC39A14 SLC39A8 SLC41A2 SLC41A3 SLC44A1 SLC44A5 SLC48A1 SLC4A3 SLC4A5 SLC4A7 SLC4A8 SLC66A2 SLC67A2
SLC6A1 SLC6A11 SLC6A13 SLC6A5 SLC6A6 SLC7A14 SLC7A5 SLC8A1 SLC9A1 SLC9A4 SLC9A7 SLC9A8 SLC9A9 SLC9B2 SLCO3A1 SLCO4A1 SLF2 SLIT1 SLIT3 SLITRK1 SLX4 SMAD2 SMAD3 SMAD4 SMAD6
SMAD7 SMAP1 SMARCA2 SMARCD3 SMC3 SMIM13 SMIM14 SMIM20 SMIM5 SMNDC1 SMO SMOC1 SMOC2 SMPD1 SMPDL3B SMTN SMTNL2 SMYD2 SMYD3 SNCG SNED1 SNHG4 SNHG5 SNORD104 SNTB1
SNTG2 SNX1 SNX10 SNX19 SNX21 SNX29 SNX5 SNX9 SOAT1 SOCS3 SOD3 SORBS1 SORCS1 SORCS2 SOST SOWAHB SOX11 SOX12 SOX13 SOX14 SOX2-OT SOX21 SOX4 SOX6 SOX8
SP4 SP5 SP6 SP8 SPA17 SPAG5 SPATA13 SPATA19 SPATA2L SPATC1L SPATS2 SPC24 SPCS3 SPDL1 SPEG SPEN SPINK13 SPIRE2 SPNS2 SPNS3 SPOCK1 SPON1 SPP2 SPPL2A SPPL2C
SPRED2 SPRY1 SPRY2 SPRY4 SPSB1 SPSB4 SPTBN4 SPZ1 SQSTM1 SRBD1 SRD5A3 SREBF2 SRF SRGAP1 SRGAP3 SRRM2 SRRM4 SRSF10 SRSF9 SSBP3 SSBP4 SSC4D SSH1 SSPN SSR1
SSR2 SSR3 SSTR1 SSTR4 SSX2IP ST3GAL1 ST3GAL2 ST3GAL3 ST3GAL4 ST3GAL5 ST3GAL6 ST6GAL1 ST6GALNAC3 ST8SIA2 STAB1 STAC2 STAG1 STARD10 STAU2 STIM2 STK3 STK39 STMN2 STMN4 STMND1
STOM STON1 STOX2 STRA6 STRN3 STT3B STX16 STX4 STX6 STX7 STXBP5 STXBP6 SUCLG2 SUDS3 SUFU SULF1 SULF2 SUN1 SURF6 SUSD1 SV2B SV2C SVIL SVIP SVOP
SVOPL SYN3 SYNE1 SYNE3 SYNJ1 SYNJ2 SYNPO SYNPR SYT14 SYT16 SYT9 TAB1 TAB2 TACC1 TACC2 TACC3 TACR1 TACR3 TAF1B TAFA2 TAFA3 TAGAP TAMM41 TANC1 TANC2
TANGO2 TANK TAPT1 TARDBP TBC1D1 TBC1D10A TBC1D13 TBC1D16 TBC1D22A TBC1D2B TBC1D32 TBC1D4 TBC1D8 TBCC TBCD TBL1XR1 TBX15 TBX18 TBXA2R TBXAS1 TCERG1 TCERG1L TCF12 TCF20 TCF21
TCF23 TCF4 TCF7L2 TCHH TCP11L1 TCTN3 TDP1 TDRD1 TDRD3 TEAD1 TEAD3 TEAD4 TECR TECTB TEKT5 TENM4 TENT5A TESK2 TET2 TEX22 TEX261 TFDP2 TGFA TGFB2 TGFBI
TGFBR2 TGFBR3 TGFBRAP1 TGIF1 TGIF2 TGM2 THADA THAP1 THBS1 THNSL2 THRA THSD4 THUMPD3 THY1 TIAM1 TIAM2 TIFA TIMCC TIMP3 TJP1 TJP2 TLE3 TLE4 TLE5 TLN2
TLNRD1 TLR5 TLR8 TLR9 TM2D1 TM2D3 TMC3 TMC6 TMCC1 TMCC3 TMEM100 TMEM108 TMEM119 TMEM120B TMEM121B TMEM131 TMEM132D TMEM132E TMEM135 TMEM150C TMEM161B TMEM163 TMEM167A TMEM168 TMEM174
TMEM184B TMEM198B TMEM205 TMEM213 TMEM230 TMEM245 TMEM256 TMEM260 TMEM278 TMEM37 TMEM38A TMEM40 TMEM42 TMEM44 TMEM51 TMEM54 TMEM64 TMEM65 TMEM72 TMOD2 TMPO TMPRSS3 TMSB10 TMSB4X TMTC2
TMTC4 TNC TNFRSF14 TNFRSF19 TNFRSF1A TNFSF10 TNIK TNKS TNNI1 TNPO2 TNR TNRC18 TNRC6A TNS1 TNS2 TNS3 TOB1 TOGARAM2 TOM1L1 TOMM20 TOP1 TOP2B TOX2 TOX3 TPBG
TPCN1 TPM1 TPO TPP1 TPRA1 TRABD2B TRAF3 TRAK1 TRAM2 TRANK1 TRAPPC4 TRAPPC9 TRERF1 TRIB2 TRIM16 TRIM2 TRIM24 TRIM29 TRIM62 TRIM71 TRIM8 TRIO TRIP11 TRIQK TRPC7
TRPM3 TRPM6 TRPM7 TRUB1 TSC1 TSC22D1 TSC22D4 TSHZ1 TSHZ2 TSHZ3 TSPAN11 TSPAN15 TSPAN18 TSPAN2 TSPAN3 TSPAN5 TTC17 TTC22 TTC27 TTC28 TTC3 TTC32 TTC39B TTL TTLL5
TTLL7 TUBGCP3 TUFT1 TULP3 TUSC3 TUT4 TVP23B TWIST2 TXN2 TXNDC16 TXNDC2 TXNRD2 TYRO3 TYW2 UACA UBE2E2 UBE2G1 UBE2H UBE2T UBE2V2 UBE3D UBE4B UBFD1 UBL3 UBXN10
UCK2 UGT1A10 UGT1A9 ULK4 UNC5A UNC5B UNC5C UNC5CL UNCX UNG UPK3BL1 UQCC1 UQCC2 UQCR10 URB2 USO1 USP12 USP13 USP14 USP15 USP16 USP2 USP24 USP28 USP3
USP31 USP32 USP46 USP47 USP48 USP51 USPL1 UST UTP6 UTRN UVRAG UXS1 VAMP2 VANGL1 VASH1 VASN VAV2 VAX1 VCAN VDAC2 VDR VEGFA VGLL4 VPS13B VPS13D
VPS18 VPS25 VPS37B VPS37C VPS9D1 VSIG8 VSTM2B VSTM4 VSX2 VWA2 VWA5B1 VWC2 WAC WASF1 WASF2 WASL WBP1L WDFY1 WDFY3 WDFY4 WDR11 WDR17 WDR26 WDR38 WDR48
WDR5 WDR6 WDR81 WDR91 WDTC1 WEE1 WFDC1 WNK2 WNK4 WNT1 WNT10A WNT11 WNT7B WNT8B WSB1 WSB2 WT1 WWC1 WWOX WWP1 WWP2 WWTR1 XPA XPNPEP1 XRCC5
XRN2 XXYLT1 XYLT1 YEATS4 YIF1A YIPF1 YJU2B YPEL2 YWHAE YWHAZ ZBTB12 ZBTB20 ZBTB34 ZBTB4 ZBTB40 ZBTB7A ZBTB7C ZC2HC1C ZC3H12A ZC3H12C ZC3H13 ZCCHC12 ZCCHC24 ZCCHC3 ZDHHC11
ZDHHC12 ZDHHC14 ZDHHC19 ZDHHC2 ZEB1 ZEB2 ZFAND1 ZFAND2A ZFAND2B ZFAND3 ZFAND5 ZFAT ZFHX3 ZFP36 ZFP36L1 ZFP64 ZFPM1 ZFYVE1 ZFYVE21 ZFYVE27 ZHX2 ZMAT4 ZMIZ1 ZMYND8 ZNF106
ZNF18 ZNF318 ZNF638 ZNRF3 ZP2 ZSWIM6 ZWINT ZZEF1
